Organism: Homo sapiens
Source: DSigDB
Evidence: kinase inhibitor profiling, Kinome Scan panel

Targets (117):
- ABL1 (ABL proto-oncogene 1, non-receptor tyrosine kinase): Kd 0.057 nM; Kd 0.086 nM; Kd 21.0 nM; Kd 0.062 nM
- ABL2 (ABL proto-oncogene 2, non-receptor tyrosine kinase): Kd 1.5 nM
- ALK (ALK receptor tyrosine kinase): Kd 690.0 nM
- AXL (AXL receptor tyrosine kinase): Kd 52.0 nM
- BLK (BLK proto-oncogene, Src family tyrosine kinase): Kd 3.3 nM
- BMP2K (BMP2 inducible kinase): Kd 350.0 nM
- BMPR2 (bone morphogenetic protein receptor type 2): Kd 580.0 nM
- BMX (BMX non-receptor tyrosine kinase): Kd 200.0 nM
- BTK (Bruton tyrosine kinase): Kd 4.8 nM
- CAMK1D (calcium/calmodulin dependent protein kinase ID): Kd 550.0 nM
- CAMKK2 (calcium/calmodulin dependent protein kinase kinase 2): Kd 780.0 nM
- CASK (calcium/calmodulin dependent serine protein kinase): Kd 830.0 nM
- CHEK2 (checkpoint kinase 2): Kd 120.0 nM
- CLK1 (CDC like kinase 1): Kd 600.0 nM
- CLK3 (CDC like kinase 3): Kd 300.0 nM
- CSF1R (colony stimulating factor 1 receptor): Kd 380.0 nM
- CSK (C-terminal Src kinase): Kd 32.0 nM
- CSNK1A1 (casein kinase 1 alpha 1): Kd 280.0 nM
- CSNK1D (casein kinase 1 delta): Kd 240.0 nM
- CSNK1E (casein kinase 1 epsilon): Kd 110.0 nM
- DDR1 (discoidin domain receptor tyrosine kinase 1): Kd 120.0 nM
- DDR2 (discoidin domain receptor tyrosine kinase 2): Kd 140.0 nM
- DMPK (DM1 protein kinase): Kd 91.0 nM
- DSTYK (dual serine/threonine and tyrosine protein kinase): Kd 380.0 nM
- EGFR (epidermal growth factor receptor): Kd 26.0 nM; Kd 38.0 nM; Kd 98.0 nM; Kd 23.0 nM
- EIF2AK1 (eukaryotic translation initiation factor 2 alpha kinase 1): Kd 630.0 nM
- EIF2AK4 (eukaryotic translation initiation factor 2 alpha kinase 4): Kd 270.0 nM
- EPHA2 (EPH receptor A2): Kd 18.0 nM
- EPHA3 (EPH receptor A3): Kd 5.8 nM
- EPHA4 (EPH receptor A4): Kd 18.0 nM
- EPHA5 (EPH receptor A5): Kd 27.0 nM
- EPHA8 (EPH receptor A8): Kd 9.0 nM
- EPHB1 (EPH receptor B1): Kd 33.0 nM
- EPHB2 (EPH receptor B2): Kd 8.4 nM
- EPHB3 (EPH receptor B3): Kd 210.0 nM
- EPHB4 (EPH receptor B4): Kd 9.2 nM
- ERBB3 (erb-b2 receptor tyrosine kinase 3): Kd 0.77 nM
- ERBB4 (erb-b2 receptor tyrosine kinase 4): Kd 26.0 nM
- FER (FER tyrosine kinase): Kd 360.0 nM
- FES (FES proto-oncogene, tyrosine kinase): Kd 330.0 nM
- FGR (FGR proto-oncogene, Src family tyrosine kinase): Kd 6.3 nM
- FLT3 (fms related receptor tyrosine kinase 3): Kd 1000.0 nM
- FRK (fyn related Src family tyrosine kinase): Kd 1.4 nM
- FYN (FYN proto-oncogene, Src family tyrosine kinase): Kd 11.0 nM
- GAK (cyclin G associated kinase): Kd 1.3 nM
- HCK (HCK proto-oncogene, Src family tyrosine kinase): Kd 3.4 nM
- HIPK1 (homeodomain interacting protein kinase 1): Kd 520.0 nM
- HIPK4 (homeodomain interacting protein kinase 4): Kd 130.0 nM
- IKBKE (inhibitor of nuclear factor kappa B kinase subunit epsilon): Kd 53.0 nM
- IRAK1 (interleukin 1 receptor associated kinase 1): Kd 600.0 nM
- IRAK4 (interleukin 1 receptor associated kinase 4): Kd 360.0 nM
- KIT (KIT proto-oncogene, receptor tyrosine kinase): Kd 420.0 nM; Kd 130.0 nM; Kd 520.0 nM; Kd 270.0 nM
- LCK (LCK proto-oncogene, Src family tyrosine kinase): Kd 0.59 nM
- LRRK2 (leucine rich repeat kinase 2): Kd 500.0 nM; Kd 830.0 nM
- LYN (LYN proto-oncogene, Src family tyrosine kinase): Kd 4.2 nM
- MAP2K1 (mitogen-activated protein kinase kinase 1): Kd 19.0 nM
- MAP2K2 (mitogen-activated protein kinase kinase 2): Kd 9.9 nM
- MAP2K5 (mitogen-activated protein kinase kinase 5): Kd 8.2 nM
- MAP3K12 (mitogen-activated protein kinase kinase kinase 12): Kd 670.0 nM
- MAP3K13 (mitogen-activated protein kinase kinase kinase 13): Kd 480.0 nM
- MAP3K19 (mitogen-activated protein kinase kinase kinase 19): Kd 16.0 nM
- MAP3K2 (mitogen-activated protein kinase kinase kinase 2): Kd 30.0 nM
- MAP3K20 (mitogen-activated protein kinase kinase kinase 20): Kd 80.0 nM
- MAP3K3 (mitogen-activated protein kinase kinase kinase 3): Kd 54.0 nM
- MAP3K4 (mitogen-activated protein kinase kinase kinase 4): Kd 110.0 nM
- MAP3K7 (mitogen-activated protein kinase kinase kinase 7): Kd 100.0 nM
- MAP4K1 (mitogen-activated protein kinase kinase kinase kinase 1): Kd 15.0 nM
- MAP4K2 (mitogen-activated protein kinase kinase kinase kinase 2): Kd 3.1 nM
- MAP4K3 (mitogen-activated protein kinase kinase kinase kinase 3): Kd 5.1 nM
- MAP4K4 (mitogen-activated protein kinase kinase kinase kinase 4): Kd 8.2 nM
- MAP4K5 (mitogen-activated protein kinase kinase kinase kinase 5): Kd 0.5 nM
- MAST1 (microtubule associated serine/threonine kinase 1): Kd 350.0 nM
- MERTK (MER proto-oncogene, tyrosine kinase): Kd 110.0 nM
- MINK1 (misshapen like kinase 1): Kd 3.2 nM
- MYLK (myosin light chain kinase): Kd 490.0 nM
- NEK11 (NIMA related kinase 11): Kd 650.0 nM
- NUAK2 (NUAK family kinase 2): Kd 220.0 nM
- PDGFRB (platelet derived growth factor receptor beta): Kd 200.0 nM
- PHKG1 (phosphorylase kinase catalytic subunit gamma 1): Kd 340.0 nM
- PKMYT1 (protein kinase, membrane associated tyrosine/threonine 1): Kd 350.0 nM
- PLK2 (polo like kinase 2): Kd 960.0 nM
- PRKCQ (protein kinase C theta): Kd 910.0 nM
- PTK2 (protein tyrosine kinase 2): Kd 570.0 nM
- PTK2B (protein tyrosine kinase 2 beta): Kd 390.0 nM
- ROCK1 (Rho associated coiled-coil containing protein kinase 1): Kd 870.0 nM
- ROCK2 (Rho associated coiled-coil containing protein kinase 2): Kd 360.0 nM
- RPS6KB1 (ribosomal protein S6 kinase B1): Kd 660.0 nM
- SIK1 (salt inducible kinase 1): Kd 30.0 nM
- SIK2 (salt inducible kinase 2): Kd 29.0 nM
- SIK3 (SIK family kinase 3): Kd 64.0 nM
- SLK (STE20 like kinase): Kd 4.7 nM
- SRC (SRC proto-oncogene, non-receptor tyrosine kinase): Kd 1.0 nM
- SRMS (src-related kinase lacking C-terminal regulatory tyrosine and N-terminal myristylation sites): Kd 100.0 nM
- STK10 (serine/threonine kinase 10): Kd 7.0 nM
- STK24 (serine/threonine kinase 24): Kd 380.0 nM
- STK25 (serine/threonine kinase 25): Kd 900.0 nM
- STK26 (serine/threonine kinase 26): Kd 37.0 nM
- STK3 (serine/threonine kinase 3): Kd 370.0 nM
- STK33 (serine/threonine kinase 33): Kd 37.0 nM
- STK35 (serine/threonine kinase 35): Kd 2.0 nM
- STK36 (serine/threonine kinase 36): Kd 570.0 nM
- STK4 (serine/threonine kinase 4): Kd 190.0 nM
- SYK (spleen associated tyrosine kinase): Kd 290.0 nM
- TAOK3 (TAO kinase 3): Kd 340.0 nM
- TBK1 (TANK binding kinase 1): Kd 250.0 nM
- TLK1 (tousled like kinase 1): Kd 570.0 nM
- TNIK (TRAF2 and NCK interacting kinase): Kd 31.0 nM
- TNK2 (tyrosine kinase non receptor 2): Kd 29.0 nM
- TNNI3K (TNNI3 interacting kinase): Kd 170.0 nM
- TXK (TXK tyrosine kinase): Kd 72.0 nM
- TYRO3 (TYRO3 protein tyrosine kinase): Kd 61.0 nM
- ULK2 (unc-51 like autophagy activating kinase 2): Kd 450.0 nM
- ULK3 (unc-51 like kinase 3): Kd 460.0 nM
- VRK2 (VRK serine/threonine kinase 2): Kd 710.0 nM
- WEE1 (WEE1 G2 checkpoint kinase): Kd 510.0 nM
- WEE2 (WEE2 oocyte meiosis inhibiting kinase): Kd 94.0 nM
- YES1 (YES proto-oncogene 1, Src family tyrosine kinase): Kd 4.0 nM

Compound: SKI-606
